Gene list: ligands
Species: Homo sapiens
Database: Harmonizome dataset GeneRIF Biological Term Annotations
Set type: biological term
Association: gene-biological term associations from literature-supported statements describing functions of genes
Measurement: association by literature curation

Genes (657):
NODAL, CXCL11, SERPINE1, DAB1, SOS1, IL16, SLC22A3, SPX, KIR2DL1, IL36G, ANXA5, NOTCH1, SLCO1B1, XIRP1, DLL4, PTAFR, CCL3, SDC3, BMX, LMAN1, SYK, ICAM1, ADAM17, EPS8, VEGFD,
SLC5A1, CD244, SRC, SHBG, HTR2A, CRP, STAT6, RAMP1, GRB2, IFNA1, IL32, APP, NPBWR1, PPARA, TAAR8, SLCO1B3, HLA-B, BMP6, CCL7, ANXA1, NPR3, IFNA2, LGALS3BP, ACVRL1, CD300C,
CRHR2, HSPA1A, TRD, MAPK1, TNFSF10, MAP3K7, IL36A, COMP, CALCRL, TIRAP, CRHR1, ADCYAP1R1, C1QC, CD209, TLR3, KIR2DS1, CCR9, VEGFC, CXCR6, MC4R, CYP1A1, ABCC11, CXCL10, TYMS, CXCL8,
CCL5, ITSN2, SLC18A2, TRB, NPHS1, LRP1B, TAAR2, GLG1, STAT1, FSHR, SLC9A7, CNTF, FCER2, FUT2, BMPR2, LTB, TSPO, ZNF593, SFTPA1, CXCR1, MBL2, GDF2, PRKAA1, PTPRG, NOTCH3,
LGALS9, HLA-DRB1, RNASEL, JUN, HLA-E, TAAR1, CXCR4, LNPEP, CXCL14, NOTCH2, CAT, GLB1, FASLG, S1PR3, FFAR4, PGR, CCN3, ULBP3, DRD1, RXRA, TOP2A, SLAMF6, ITGB1, ZFP36, CCL11,
BCL9L, TGFB1, GDF9, SFTPD, RBMY1A1, DHFR, CXCL16, CDC42, CD1C, PLEK, SIGLEC9, TRPA1, EPHA5, CYP2C9, EFNB3, CEL, CXCR2, ERBIN, ANXA2, ALPP, LGMN, NR1I2, MAPK14, CLEC3A, PTK7,
EDNRB, KIR2DL3, NEBL, HMOX1, CXCL12, L1CAM, COPS5, JAK1, IL2, CD22, NOX1, DIAPH1, LGALS8, PLAU, SLC39A1, C1QA, MET, BAX, HIF1AN, TNFRSF14, GPR17, PEBP1, SIGLEC7, MDM4, IL36B,
PTGS2, ULBP1, TNFRSF1B, SOCS1, KDR, SCARB1, BMP4, AGXT, IGF2R, OLR1, IL17A, S100B, EGF, CSF1R, FFAR3, TAAR5, CHRM2, CLEC10A, HAVCR2, TLR5, NOTCH4, SORCS3, TNFSF13, NPBWR2, NLRP3,
ADORA2B, E2F1, IL1RN, CLU, TAAR4P, TRA, ACVR2A, ITGA9, BMP2, EPHB6, KRT10, APOBEC3G, CALM1, AMPH, CRIPTO, ULBP2, NPR1, EPHB3, NGB, CASP1, ITSN1, ACE, CLEC1B, FKBP8, LGALS1,
RXFP1, IL33, TAS2R10, TGFA, PDGFRB, CNR2, CA9, CYP2J2, HLA-F, PLA2G6, PRNP, SOCS3, CCR7, MICB, HCST, CXCL13, BTNL2, PARG, RAB27A, SMAD2, HRAS, BCL2, IKBKB, ACKR2, EPHA1,
NR5A2, MYC, RAET1E, S100A9, JAG1, ADRA1B, SELL, C3, LTBR, CBL, ITGA2, FGFR2, FCN3, TLR7, CALCR, CD4, MTOR, GP1BA, KLRD1, RASA1, TRPM5, AGER, CXCL9, HTR3B, NCR3,
ICAM2, TLR9, PROC, IL20RB, SH3KBP1, TSLP, NCOR2, PIN1, HRG, TTR, ACTA1, HTR6, TNFRSF6B, PTGDS, DRD2, PPARG, GDNF, NR1H2, GLP1R, BRCA1, TRAF6, TF, CTNNB1, LILRB2, TNFRSF11B,
MAPK3, PIGR, KLHDC1, AKT1, FADD, GSTA1, ERBB2, LARGE1, HJV, SELPLG, MR1, ADAP1, FPR2, VAPB, NOD1, OPRK1, TSHR, NR2F2, CFTR, IFNG, TP53, BARD1, ARRB1, SEMA7A, NEU1,
LRP1, SMAD1, NOS2, CD1D, MUC1, MMP14, CHST2, AHR, ERBB3, ST3GAL4, ITGAV, TAPBP, MICA, CD36, IL23A, GPR4, CCR4, ADAM10, ITGB7, ADORA2A, SYNJ2BP, NAIP, TNFSF15, CCR10, PTH1R,
EDIL3, INHBA, IL20, HDAC8, GPR55, TNFSF11, TICAM1, PDIA6, CX3CR1, ADRB1, ARRB2, CD69, IFN1@, IL10, KITLG, MYD88, IL24, NR1H3, KISS1, DLL3, RXRG, DRD3, TCN1, ICMT, CD226,
YAP1, TLR1, PPARGC1A, GALR3, OR51E2, HMGB1, TIA1, BAK1, CARD9, PRKCA, IFNL1, EPHA2, SNCA, RASGRF1, FPR1, ESR2, CCL4, CASP8, EDN1, IL1RAPL2, PRKG2, THBS1, RHBDF1, IGF2, EPHB2,
CLEC7A, PLAUR, UCN, GRB7, NR1D2, AGR2, APOH, CNR1, LDHA, ITGB3, E2F2, C4BPB, IL36RN, NPR2, EZR, CCL22, NCR1, CD14, CD47, EFNA3, SNAI1, LRP8, RPS6KA1, CASR, KIR3DL1,
PTGDR, C1S, CD80, CCR3, ADORA1, MIXL1, NR3C1, NTF4, CD248, PDCD1LG2, ABCA1, SPRR2A, CR2, FAIM, PODXL, EP300, GLIPR1, DAND5, C1R, HRH4, EGFR, MCL1, CXCL6, DRD4, SLAMF7,
CCL17, LAMA1, GUCY2C, FGF2, PFN1, CSF1, VLDLR, CLEC4A, VDR, SIGMAR1, TAAR3P, TNF, GHSR, F2R, NR1I3, FOXH1, ITGB2, SELE, NEB, CR1, APOD, BTLA, FABP1, PDGFB, S100A6,
PRDM1, KCNN2, DMBT1, SP1, FGB, IFNB1, RIGI, CEACAM5, RGMA, TNFRSF10B, JAG2, NR3C2, TAAR9, PDGFRA, GRM1, DCN, BCL2L1, C3AR1, CD1B, IL31, ODC1, MPO, CD44, CFH, CTLA4,
FAS, ITGA5, SLCO2B1, CD300A, IDO2, IKBKE, LEP, TNFRSF17, HTR2B, GHRL, LILRA5, MMP1, DLL1, LTA, CAV2, PICK1, SORT1, CYP2D6, KLRK1, NPY5R, CD46, RXFP2, HTR2C, DUSP1, ANOS1,
LGALS3, CCL13, SELP, KIT, ALB, STX1A, TPP2, GPBAR1, APOE, CLEC4M, ITGAL, CUBN, S100A8, IL6, PTHLH, IL1R1, CISD1, IL4, AR, CSNK2A1, POMC, CCR8, STAT3, CYP3A4, TLR8,
CD300LF, DYNLL1, FLT4, H2BC21, IRAK4, CYP27A1, FLNA, EFNA1, PTK2B, PYGO2, E2F3, ERAP1, NECTIN2, ITGA2B, FCN1, C1QB, NCR2, VPREB1, MUC4, SLC35C1, TNFRSF10A, GP1BB, ENAH, DNM1L, C4BPA,
FN1, IRF3, IL6ST, DYNLL2, OGT, CHRNA7, MC1R, PPARD, IL1B, TAAR7P, WNT5A, LAIR1, CSF3, HNRNPD, JCHAIN, PTX3, AREG, ADRB2, IGF1, MLNR, LGALS4, SCP2, ITGAM, COL2A1, ATF4,
UNC13D, CCR6, SPP1, BTC, KLRC1, GALR2, ITGA4, RAC1, MTARC2, ACKR3, SREBF2, PVR, ESR1, TAP1, RELN, ABO, NAMPT, FMR1, PLG, HLA-A, FCN2, FOXM1, IL12A, KIR3DL2, HPX,
ADAM12, ABCB1, CCR1, HS3ST3B1, RARB, CD86, PDCD1, PTPN11, ROCK1, DEFB4A, KCNA2, FMOD, HTR3A, PTPRZ1, BDNF, NOD2, TAAR6, KIR2DL2, TLR2, CD274, FKBP4, SLC6A1, FGFR1, OXTR, F2,
CXADR, TLR4, TNFSF14, CCR5, BCL9, CXCR3, OPRD1
